ZNF672 (zinc finger protein 672)
Homo sapiens, ChEA3 tissue library, prostate

Content: genes co-expressed with the factor in samples of this tissue

Co-expressed genes (300):
SH3BP5L, TMEM115, POMGNT2, MRPL55, DHX30, SNAP47, B4GALT3, METTL13, PSEN2, TMEM9, PPOX, USF1, IKBKE, C3orf18, USP21, PACC1, ARF1, TRIM11, SCAMP3, CCDC71, GUK1, NCKIPSD, BAP1, PREB, NGEF,
TOMM40L, USP19, TRAIP, MON1A, PYGO2, PRADC1, JMJD4, RECQL4, KLHDC8B, HYAL2, PYCR2, SLC25A39, QARS, IFRD2, SPR, PI4KB, SLC52A2, MAPKAPK2, RUSC1, GPR137, ARL8A, FCRLB, SNORC, SIPA1, CYB561D2,
PPP6R1, PIGC, TUSC2, RRP9, AIP, WNT9A, TRIM28, MZT2B, TWF2, LMAN2L, TFF2, LNP1, GTPBP3, EIF2D, DVL1, COMMD5, PTDSS2, NR1H2, IP6K1, SCYL1, DUS3L, ZNF670, LRWD1, SEC13, ADAM15,
PNPLA6, VARS2, ZNF668, MOGS, STK25, CAPN10, AAMP, SHISA4, TELO2, JTB, STK11IP, ADO, SCAP, ABHD14A, CRTAP, HGH1, POLD1, SMYD5, UQCRC1, ZMYND10, DDX54, TMEM81, SHISA5, NAXE, ELP6,
BRAT1, GNPAT, ZNF692, CD320, ARPC4, FAHD2CP, URB2, CENPB, LIN9, RPUSD3, BRPF1, MAPKAPK3, PRKCSH, ATRIP, SSR2, TARS2, OPRL1, FASTK, SEC24C, TMUB1, PRCC, MAF1, TYSND1, CNPPD1, TADA3,
ATG4B, CTU2, SCCPDH, HTRA2, KAZALD1, MTARC2, TAF6L, SMG5, CSTF2T, PARP1, MAP4K2, TATDN2, TUBA5P, NDUFAF3, POR, COX5B, PACSIN3, ABCB10, AP2A1, TSEN54, SNX17, IL17RC, CCDC51, SLCO4A1, MAP3K11,
GPAA1, RETREG2, TUBGCP2, MYO7B, TMEM158, SIGIRR, TSSC4, DAP, SLC33A2, RNF182, SKIC2, METTL25B, STIMATE, SPINDOC, PSMB4, INHBB, RP11-474G23.1, NT5DC2, IPO4, THAP4, TOR3A, RNPEP, DOK1, WBP1, ADCK5,
DNPEP, ZNF513, GJC2, KATNB1, CCDC12, NDUFS8, ZNF408, CDAN1, ZNF768, MEN1, ERCC2, RNH1, DGKZ, IGSF8, CD151, AL513523.1, AL513523.2, SLC25A38, RIC8A, B3GAT3, PAX6, FZD8, TONSL, RPIA, SH2B2,
XAB2, KLC2, VPS18, FBXO41, TSNAX-DISC1, NFKBIL1, XXYLT1, RNF123, SIX2, FH, SNAPC2, SLC25A20, LRRC45, C1orf226, IKBKG, SHARPIN, EFNA4, ATAD3A, ATG2A, NPRL2, CHST10, RABIF, DRC12, TMEM121, MAP1S,
PPP2R5A, PRDX6, EHD1, ACTR1B, AC093162.5, DEDD, COQ8A, INTS5, PUF60, EXOSC4, TRIM65, RPUSD2, LMAN2, RPE65, EIF3G, PSMD2, NELFA, METTL18, DPM3, RPUSD1, OR2W3, SART1, SPATA2L, PSMD4, SUMO3,
EIPR1, ARMC7, ATG9A, ZWINT, SEMA7A, TEX264, NAA80, RAVER1, BAG6, TIGD5, PTDSS1, RP11-694I15.7, TMEM161A, FAM171A2, TMA7, SLAMF1, IRF2BP1, PMVK, ASPRV1, SLC10A3, FBXL6, UNC93B1, GPRC5C, UCN, ZNF837,
KCNIP3, ADISSP, TBL3, TPRA1, ZFAND2B, CDC37, DNAJC9, CYC1, TMEM198, CATSPERE, CYB5R1, TMEM150A, HDAC11, CHTF18, UBE2E3, BABAM1, WDR6, ZBTB22, AP2M1, RNF181, HSPBP1, ATXN7L3, TMEM156, RASSF7, UBQLN4
